astroglial cell
Homo sapiens, TISSUES (Jensen lab), knowledge channel; confidence from 1 to 5

Neuroglia tissue made up of astrocytes.

Identifier: BTO:0002609
Parent terms: is a glial cell; part of astroglia
Child terms with annotated genes: astrocyte (26)
Aspect: BrendaTissueOBO

Genes annotated directly: confidence 4, UniProtKB-RC (26):
- ASCC1 (activating signal cointegrator 1 complex subunit 1)
- DNM2 (dynamin 2)
- ATG16L2 (autophagy related 16 like 2)
- PKM (pyruvate kinase M1/2)
- SNAP47 (synaptosome associated protein 47)
- ATP6V0A2 (ATPase H+ transporting V0 subunit a2)
- MTDH (metadherin)
- KIAA1549L (KIAA1549 like)
- CXCR3 (C-X-C motif chemokine receptor 3)
- CXCL11 (C-X-C motif chemokine ligand 11)
- NEMF (nuclear export mediator factor)
- CSNK1G3 (casein kinase 1 gamma 3)
- TXNRD1 (thioredoxin reductase 1)
- MACIR (macrophage immunometabolism regulator)
- SACS (sacsin molecular chaperone)
- PGM1 (phosphoglucomutase 1)
- CHRDL1 (chordin like 1)
- CD164 (CD164 molecule)
- AHNAK2 (AHNAK nucleoprotein 2)
- APOBEC3H (apolipoprotein B mRNA editing enzyme catalytic subunit 3H)
- TRIM34 (tripartite motif containing 34)
- ZGRF1 (zinc finger GRF-type containing 1)
- ZNF660 (zinc finger protein 660)
- HOOK3 (hook microtubule tethering protein 3)
- TRIM6 (tripartite motif containing 6)
- FRMD5 (FERM domain containing 5)
